# gluconeogenesis (GO:0006094)

Organism: Caenorhabditis elegans
Source: WormEnrichr library Coexpression Predicted GO Biological Process 2018
Set type: genes predicted for the term from their co-expression with genes already linked to it

Genes (171):
aagr-1 aagr-2 abhd-3.1 abhd-3.2 abt-4 AC3.5 ace-2 acl-7 acly-1 acox-1.4 acs-1 act-5 adt-2 aldo-1 alh-8 alp-1 apy-1 aqp-7 asb-2 asg-2 asp-1 asp-2 asp-3 asp-5 B0303.11
B0395.3 bas-1 bcat-1 bckd-1B C01B10.3 C14H10.3 C18B2.5 C37C3.2 catp-7 cept-1 clp-7 col-42 copa-1 copb-1 copg-1 cpl-1 cpna-1 cpr-4 cpr-5 csq-1 ctsa-3.1 cyp-33C9 cyp-34A8 daf-22 dhcr-24
eat-6 ech-5 ech-7 eelo-2 elo-1 elo-2 elo-3 elo-6 epg-3 erm-1 etfa-1 F09E5.3 F35C8.5 F56F10.1 fat-2 fat-6 fbp-1 fce-1 fshr-1 fum-1 gas-1 gba-1 gcp-2.1 gcy-12 glna-1
gly-5 gob-1 got-1.2 got-2.2 gpd-2 gpd-3 gsnl-1 gsy-1 gta-1 haao-1 haf-4 haf-9 hpd-1 hphd-1 hxk-2 inx-16 itr-1 K02F3.2 K07E3.4 K12H4.7 kat-1 kcc-1 kcc-2 klf-1 kynu-1
ldp-1 let-754 lev-11 lipl-5 ltah-1.2 mca-3 mdh-1 mdh-2 men-1 mlc-1 mlc-2 mxl-3 nduf-9 nep-2 nhx-8 nkb-1 nkb-3 nspg-6 nuo-5 oatr-1 pck-2 pcp-1 pcp-3 pde-6 pept-3
pgk-1 pgm-1 pgp-3 pmt-1 pmt-2 pod-2 pph-5 prdh-1 R07E3.1 R08F11.1 rack-1 rhr-1 rpl-9 rps-3 rps-4 sdha-1 sec-23 sma-10 smp-2 snf-3 spl-1 spl-3 sptl-1 srdh-1 strt-10
T04A8.7 T25B9.9 tax-6 tbc-14 tdo-2 tmem-135 tnt-2 tpi-1 trak-1 unc-27 vha-16 vha-5 vha-6 wars-1 Y32F6A.4 Y41D4A.4 Y47G6A.5 Y70G10A.3 Y7A5A.1 Y92H12A.2 zipt-2.1
